Organism: Caenorhabditis elegans
Source: WormEnrichr library GO Biological Process AutoRIF Predicted zscore
Set type: genes predicted for the term from their co-expression with genes already linked to it

Genes (200):
abts-3, acy-1, acy-3, aex-3, agr-1, alg-1, apa-2, apl-1, asd-2, atgp-1, attf-4, B0198.3, bam-2, bug-1, C02B10.3, C11E4.6, C29H12.6, C35E7.4, camt-1, ccb-1, cdh-1, ceh-6, cfi-1, che-12, che-3,
ckr-2, clip-1, cpna-5, ctbp-1, daf-19, daf-3, daf-5, ddr-1, ddr-2, dep-1, dgk-1, DH11.5, dip-2, dlk-1, dsh-1, dyc-1, dyn-1, dys-1, egl-19, egl-2, egl-30, egl-44, egl-8, exc-5, exc-7,
F10E7.9, F10G8.8, F11D5.1, F26F12.3, F28E10.1, F32B5.7, F33G12.6, F42C5.9, F43B10.1, F54E4.3, F57A8.1, fln-2, fmil-1, frm-3, frm-7, gar-3, gbb-1, gfrl-1, gid-2, gogo-1, gpa-7, gpb-1, H10E21.5, hda-4, hif-1,
hlb-1, hlh-30, inx-1, jac-1, jip-1, jmjd-3.1, jnk-1, jph-1, K02A6.3, K05F1.6, K09F5.6, kin-2, kin-29, klc-2, kpc-1, lad-2, ldb-1, lgc-39, lin-14, lin-17, lin-59, lrch-1, M02E1.1, madd-2, magi-1,
max-1, mig-10, mig-39, miz-1, mpz-1, myrf-2, ncam-1, nep-21, nhr-1, nhr-3, nlg-1, nlr-1, nrx-1, nsy-1, olrn-1, pac-1, pef-1, pes-4, pitp-1, plc-1, plx-2, ptl-1, ptp-1, ptp-3, ptr-5,
qui-1, rbf-1, rgs-6, rig-1, rig-3, rpm-1, rrc-1, sad-1, scd-1, sem-4, shn-1, sipa-1, slo-1, sma-9, soc-2, spc-1, spv-1, sup-12, sup-37, syd-1, syd-2, syg-1, syg-2, T12A7.2, T13H5.1,
T14B1.1, T19C3.4, T23F2.2, T28D6.4, tag-278, tax-6, toca-1, tom-1, tpa-1, ttx-1, uig-1, unc-1, unc-10, unc-103, unc-13, unc-14, unc-16, unc-18, unc-2, unc-33, unc-36, unc-41, unc-43, unc-44, unc-51,
unc-53, unc-6, unc-7, unc-70, unc-73, unc-79, unc-80, unc-83, unc-9, vab-3, W03G11.4, W06H8.6, Y39G10AR.11, Y43F8C.3, Y47A7.2, Y54G2A.26, Y64G10A.7, Y67D8C.9, Y97E10AR.1, zag-1, zfh-2, zfp-1, ZK265.7, ZK287.1, zoo-1

Gene set: transmembrane receptor protein tyrosine kinase signaling pathway (GO:0007169)
